# cell cycle progression through the G2/M phase transition: abnormal (nocodazole)

Organism: Saccharomyces cerevisiae S288C
Source: Saccharomyces Genome Database phenotype annotations

Genes whose perturbation gives this phenotype (1):
- BUB1 (protein kinase BUB1): activation, classical genetics, FACS analysis indicates cells arrest like wild-type in response to nocodazole treatment, but fail to PMID:21298086; null, classical genetics, FACS analysis indicates cells, unlike wild-type, do not arrest in response to nocodazole treatment PMID:21298086

Parent terms: is a cell cycle progression through the G2/M phase transition: abnormal
